# cervix disease

Organism: Caenorhabditis elegans
Source: Alliance of Genome Resources disease annotations
Evidence codes: IEA electronic annotation

An uterine disease that is located in the cervix.

Associated genes (35):
- mlh-1 (DNA mismatch repair protein S5 domain-containing protein): marker via orthology, IEA based on MLH1 (Hsa)
- cye-1 (G1/S-specific cyclin-E): marker via orthology, IEA based on CCNE1 (Hsa)
- chkr-2 (non-specific serine/threonine protein kinase): marker via orthology, IEA based on CHEK2 (Hsa)
- hmp-1 (Alpha-catenin-like protein hmp-1;Vinculin): marker via orthology, IEA based on CTNNA1 (Hsa)
- ver-3 (Tyrosine-protein kinase receptor ver-3): marker via orthology, IEA based on FLT1 (Hsa); IEA based on KDR (Hsa)
- nhr-209 (Nuclear hormone receptor family member nhr-209): implicated via orthology, IEA based on THRB (Hsa)
- hda-1 (Histone deacetylase 1): marker via orthology, IEA based on HDAC1 (Hsa), HDAC2 (Hsa)
- top-2 (DNA topoisomerase 2 top-2): marker via orthology, IEA based on TOP2A (Hsa)
- sta-1 (Signal transducer and activator of transcription 1): marker via orthology, IEA based on STAT3 (Hsa)
- adm-2 (Disintegrin and metalloproteinase domain-containing protein adm-2): marker via orthology, IEA based on ADAM9 (Hsa)
- cri-2 (Putative metalloproteinase inhibitor tag-225): implicated via orthology, IEA based on TIMP3 (Hsa)
- chk-2 (Serine/threonine-protein kinase chk-2): marker via orthology, IEA based on CHEK2 (Hsa)
- zmp-5 (Peptidase metallopeptidase domain-containing protein): marker via orthology, IEA based on MMP2 (Hsa)
- cdk-4 (Cyclin-dependent kinase 4 homolog): marker via orthology, IEA based on CDK4 (Hsa) | implicated via orthology, IEA based on CDK4 (Hsa)
- let-60 (Ras protein let-60): implicated via orthology, IEA based on KRAS (Hsa) | marker via orthology, IEA based on HRAS (Hsa)
- phb-1 (Mitochondrial prohibitin complex protein 1): marker via orthology, IEA based on PHB1 (Hsa)
- R02F2.1 (Cyclin-like domain-containing protein): marker via orthology, IEA based on CCNG1 (Hsa)
- msh-2 (DNA mismatch repair proteins mutS family domain-containing protein): marker via orthology, IEA based on MSH2 (Hsa)
- cki-2 (Cyclin-dependent kinase inhibitor domain-containing protein): marker via orthology, IEA based on CDKN1B (Hsa); IEA based on CDKN1A (Hsa)
- bir-2 (Baculoviral IAP repeat-containing protein bir-2): marker via orthology, IEA based on BIRC5 (Hsa) | implicated via orthology, IEA based on BIRC5 (Hsa)
- cki-1 (Cyclin-dependent kinase inhibitor 1): marker via orthology, IEA based on CDKN1B (Hsa)
- C36B7.2 (Protein kinase domain-containing protein): marker via orthology, IEA based on CDK2 (Hsa)
- bir-1 (Chromosomal passenger complex protein bir-1): implicated via orthology, IEA based on BIRC5 (Hsa) | marker via orthology, IEA based on BIRC5 (Hsa)
- ver-1 (Protein ver-1): marker via orthology, IEA based on FLT1 (Hsa); IEA based on KDR (Hsa)
- hmp-2 (Armadillo/beta-catenin-like repeat protein;Beta-catenin-like protein hmp-2): marker via orthology, IEA based on CTNNB1 (Hsa)
- daf-18 (Phosphatidylinositol 3,4,5-trisphosphate 3-phosphatase and dual-specificity protein phosphatase daf-18): marker via orthology, IEA based on PTEN (Hsa)
- hda-3 (Histone deacetylase): marker via orthology, IEA based on HDAC1 (Hsa), HDAC2 (Hsa)
- cah-5 (Putative carbonic anhydrase 5): implicated via orthology, IEA based on CA9 (Hsa)
- let-23 (Receptor tyrosine-protein kinase let-23;receptor protein-tyrosine kinase): marker via orthology, IEA based on ERBB4 (Hsa); IEA based on EGFR (Hsa), ERBB2 (Hsa), ERBB3 (Hsa)
- ver-4 (Tyrosine-protein kinase receptor ver-4): marker via orthology, IEA based on KDR (Hsa); IEA based on FLT1 (Hsa)
- hda-6 (Histone deacetylase 6;UBP-type domain-containing protein;histone deacetylase): marker via orthology, IEA based on HDAC6 (Hsa)
- egl-15 (Myoblast growth factor receptor egl-15;receptor protein-tyrosine kinase): implicated via orthology, IEA based on FGFR3 (Hsa) | marker via orthology, IEA based on FGFR2 (Hsa)
- cyd-1 (G1/S-specific cyclin-D): implicated via orthology, IEA based on CCND1 (Hsa)
- trt-1 (Telomerase reverse transcriptase): marker via orthology, IEA based on TERT (Hsa)
- skpt-1 (F-box domain-containing protein): implicated via orthology, IEA based on SKP2 (Hsa) | marker via orthology, IEA based on SKP2 (Hsa)

Further genes annotated to more specific terms (56):
adr-2 agt-1 bag-1 brc-1 C54G4.4 cdc-25.1 cdc-25.3 cdc-25.4 cdk-1 ced-3 ced-9 clec-224 cyb-1 cyb-2.1 cyb-2.2 daf-2 dlg-1 dog-1 exo-3 F49B2.6 F59F5.3 glp-1 gst-10 gst-23 haf-7
haf-8 hrpc-1 hsp-1 kin-32 let-756 lin-12 mdt-4 mthf-1 nduf-6 ost-1 par-4 pdr-1 pgm-3 ptp-2 rsf-1 rsp-3 sap-49 sek-1 set-28 sma-2 sma-4 sos-1 thk-1 timp-1 tsg-101
tsp-5 tsp-6 tsp-8 zfh-2 ZK154.4 zmp-6

Identifier: DOID:2253
Synonyms: cervix diseases; uterine cervical disease; uterine cervical diseases
Parent terms: is a uterine disease
Child terms with annotated genes: Uterine Cervical Neoplasms (81)
